# Ser-tRNA(Ala) deacylase activity

Organism: Gallus gallus
Source: Gene Ontology annotations
Aspect: molecular function
Evidence codes: IBA biological aspect of ancestor; IEA electronic annotation

Catalysis of the hydrolysis of misacylated Ser-tRNA(Ala).

Genes annotated directly (1):
- AARSD1 (alanyl-tRNA synthetase domain containing 1): enables, IBA; IEA

Identifier: GO:0002196
Parent terms: is a aminoacyl-tRNA deacylase activity
